# Noc1p-Noc2p complex

Organism: Candida albicans SC5314
Source: Gene Ontology annotations
Aspect: cellular component
Evidence codes: IBA biological aspect of ancestor

A heterodimer associated with 90S and 66S preribosomes. Predominantly, but not exclusively, nucleolar; involved in ribosomal large subunit biogenesis.

Genes annotated directly (1):
- NOC2 (mRNA-binding ribosome synthesis protein): part of, IBA

Identifier: GO:0030690
Parent terms: is a Noc complex; part of 90S preribosome; part of preribosome, large subunit precursor
